Gene list: PMC7145008-pone.0231321.s002.xlsx-Up-regulated Genes Acute RE-Gene Id
Species: Homo sapiens
Database: Enrichr library Rummagene signatures
Study: PMC7145008
Set type: gene sets mined from supplementary tables of open-access papers
Resource: https://rummagene.com/

Labelled up (145):
ABHD2, ABRA, ACTC1, ALPK3, AMOT, AMPD3, ANKRD1, ANKRD2, ANXA2, ANXA2P2, ARID5A, ARID5B, ARRDC4, ASB5, ATF3, ATP1B1, AUTS2, B3GNT5, B4GALT5, BAG3, BCL3, BCL6, BHLHE40, BTG2, CCDC71L,
CCL2, CCN1, CCNL1, CDKN1A, CEBPD, CHST3, CISH, CPEB4, CREB5, CRYAB, CSRNP1, CSRP3, DGKD, DIAPH1, DNAJA4, DNAJB4, DNAJB5, EGR1, ENAH, ENTREP1, ETS2, FLNC, FNIP2, FOS, FOSB,
FOSL2, FTL, GABARAPL1, GABARAPL3, GADD45A, GADD45B, GADD45G, GANC, GLUL, HBEGF, HHATL, HNRNPU, HSPA1A, HSPA1B, HSPB1, HSPB8, IER3, IER5, IFRD1, IL1R1, IL6R, IRS2, JUN, JUNB, KLF10,
KLF5, KLF6, KLHL40, LMCD1, LMOD2, MAFF, MAPRE2, MAST4, MAT2A, MID1IP1, MIDN, MT1X, MT2A, MYF6, NAMPT, NFIL3, NR4A1, NR4A3, NUDT4, OTUD1, PANX1, PDE4B, PDK4, PFKFB3, PIM1,
PKIG, PNRC1, PPARGC1A, PPP1R27, PPRC1, PVR, RAB15, RASSF5, RASSF8, RBM20, RCAN1, RETREG1, RGS16, RHOU, RND3, RNF115, RNF144B, RRAD, RUNX1, SAT1, SBNO2, SDC4, SERPINB1, SGK1, SGMS2,
SLC19A2, SLC20A2, SLC39A14, SOCS3, STOM, SYNPO2, TGFB2, THBD, TIAM2, TNFRSF12A, TNFSF9, TOR3A, TRIM63, UBC, UCK2, USP28, VEGFA, VGLL2, XIRP1, ZFP36
